# high-density lipoprotein particle remodeling

Organism: Macaca mulatta
Source: Gene Ontology annotations
Aspect: biological process
Evidence codes: IBA biological aspect of ancestor; IEA electronic annotation

The acquisition, loss or modification of a protein or lipid within a high-density lipoprotein particle, including the hydrolysis of triglyceride by hepatic lipase, with the subsequent loss of free fatty acid, and the transfer of cholesterol esters from LDL to a triglyceride-rich lipoprotein particle by cholesteryl ester transfer protein (CETP), with the simultaneous transfer of triglyceride to LDL.

Genes annotated directly (5):
- APOM (apolipoprotein M): involved in, IBA; IEA
- CETP (cholesteryl ester transfer protein): involved in, IBA; IEA
- LIPC (lipase C, hepatic type): involved in, IEA; IBA
- LIPG (lipase G, endothelial type): involved in, IBA; IEA
- PLTP (phospholipid transfer protein): involved in, IEA; IBA

Genes annotated directly: involved in, IEA (9):
- ABCA5 (ATP binding cassette subfamily A member 5)
- ABCG1 (ATP binding cassette subfamily G member 1)
- APOA1 (apolipoprotein A1)
- APOA2 (apolipoprotein A2)
- APOA4 (apolipoprotein A4)
- APOE (apolipoprotein E)
- LCAT (lecithin-cholesterol acyltransferase)
- PLA2G3 (phospholipase A2 group III)
- SCARB1 (scavenger receptor class B member 1)

Genes annotated directly: involved in, IBA (5):
LPL PNLIP PNLIPRP1 PNLIPRP2 PNLIPRP3

Identifier: GO:0034375
Synonyms: HDL remodeling; HDL remodelling; high-density lipoprotein particle remodelling
Parent terms: is a plasma lipoprotein particle remodeling
